# RXRB (retinoid X receptor beta)

Organism: Homo sapiens
Source: ChEA3 tissue library, endocrine glands
Content: genes co-expressed with the factor in samples of this tissue

Co-expressed genes (300):
RING1, PBX2, RUSF1, DTX3, CNKSR1, ZMIZ2, WDR6, SH2B1, PPARD, GGT7, RAB11B, TDRP, CAMSAP3, PHF1, HNRNPH3, CDK5RAP3, MBD6, DCST2, DNAJB2, CSNK1D, STK16, DDX42, VPS16, ZBTB4, GNL1,
DCAF8, SSH3, FHIP1B, RECQL5, RHPN1, GORASP1, AGPAT1, HNRNPUL2, AGAP3, SLC38A10, SF1, FBRS, AC255361.1, GSDMD, HDAC7, SH3GLB2, RAB25, LRCH4, CPSF7, SUPT5H, CCHCR1, TMEM9B, PRR14, LTBP3, ATN1,
ARVCF, SPATA20, IER2, IGSF8, LENG8, SNRNP70, PRSS16, ANXA9, SIGIRR, PICK1, ZBTB22, ZER1, STAT6, USP20, C1orf210, TMEM198B, BDH2, DYNC2I2, TPT1, PRR12, CYTH2, PYGO2, HNRNPA0, SART1, AC006449.1,
AC006449.2, PATZ1, SLC22A17, EPS8L1, TBCD, APH1A, LRRC75B, TAF6L, TLE5, EIF3C, ORMDL3, ANO7L1, GTPBP6, AP1M2, SPRYD3, RAB11FIP3, RPL22, AKAP17A, F8A1, ZNF311, ABCA2, ODAD4, ITM2B, EPCAM, UPF3A,
PLVAP, RGL3, SPINT2, TXNDC11, ARHGEF16, SCRN2, TMEM129, BRD2, HNRNPA2B1, CLDN7, PBXIP1, USF2, RALY, ABTB1, NOXA1, ZNF512B, NCSTN, GBA2, ABHD14B, SEPTIN8, XXCOS-LUCA11.5, SLC39A7, SGSM2, UBTF, SDF4,
ZSCAN18, CBX7, XPC, TEX261, ZNF204P, ATG13, OSBPL7, MSL1, TMEM259, TSPOAP1, ARMCX2, GPR107, PGAP3, TRIM26, CTDSP2, POGZ, RBPMS, ACIN1, SLC12A4, TOM1L2, PEX6, AAMP, NKX2-1, CDC50B, DDR1,
F11R, TAPBPL, SRSF5, PRKCSH, ZNF784, INO80E, DUS1L, ZNF580, RNF146, CRTC1, TMEM125, WBP1, EFEMP2, LPAR2, GANAB, BAHCC1, TAF15, PHC1, CDK11B, TNK1, RP4-669P10.19, CRELD1, GABBR1, ARHGEF17, RETREG2,
RTN3, KRT18P13, DVL3, HIRIP3, VANGL2, FAAH, SLCO2A1, FIZ1, DDX5, PRPF40B, PJVK, VARS2, CDC16, VSIG2, TRAF4, PFKL, ZNF76, DAP, RPL9P29, EXOC7, GIT1, TP53I11, TNFSF13, PPP1R14C, SBDS,
ELMO3, APMAP, NAP1L2, NFE2L1, FHIP2B, PARP3, STXBP2, ACOX2, AKT1, CNDP2, SRRM2, ZMAT1, TAF1C, CLDN3, NFKBIL1, AKAP8L, CLDN4, HIP1R, PRSS8, UBA7, MMP15, PXN, PILRB, ZNF865, MXD4,
CIMAP1B, CIRBP, PABPC1L, CAPNS1, NPIPA1, DUOXA1, MEF2D, RNF13, PABPN1, ISY1-RAB43, PAN2, HIRA, ALKAL1, PNMA6A, TEKTIP1, PIGQ, ERLIN2, MLLT6, ZDHHC8, CALCOCO1, LBH, CNOT12, HDAC1, U2AF2, PPP1R12C,
PHF2, FLOT1, IRF3, TPCN1, HGSNAT, FBXO44, ERCC5, SRPRA, GLYR1, EVPL, EIF2B5, S100A13, SIX5, GPR108, KCNC3, PLXNB1, KRTDAP, INPP5J, FUS, PPP2R5B, COPZ1, GRINA, FSCN2, LINGO4, TPPP3,
HDAC10, PPIC, MINK1, NRBP2, PLXNB2, HNRNPA3, RSAD1, ABHD12, PSME3IP1, CTBP2, STK36, LSR, DNAL4, ASMTL, PTPA, SAT1, ZFP36L2, UBALD1, MATCAP1, DDAH2, LSM14A, SLC25A29, PNN, DLG3, EFHD1
